GO term: norepinephrine binding
Species: Canis lupus familiaris
Database: Gene Ontology annotations
Description: Binding to norepinephrine, (3,4-dihydroxyphenyl-2-aminoethanol), a hormone secreted by the adrenal medulla and a neurotransmitter in the sympathetic peripheral nervous system and in some tracts of the CNS. It is also the biosynthetic precursor of epinephrine.
Identifier: GO:0051380
Synonyms: noradrenaline binding
Parent terms: is a cation binding; is a catecholamine binding
Aspect: molecular function
Evidence codes: IBA biological aspect of ancestor; IEA electronic annotation; ISS sequence or structural similarity

Genes annotated directly (4):
- ADRA2A (adrenoceptor alpha 2A): enables, IEA
- ADRB2 (adrenoceptor beta 2): enables, IBA; IEA; ISS
- ADRB3 (adrenoceptor beta 3): contributes to, IEA; ISS
- DRD4 (dopamine receptor D4): enables, IEA
